Organism: Homo sapiens
Source: miEAA, NPInter precursor

microRNAs (3):
- hsa-mir-6807
- hsa-mir-448
- hsa-mir-216b

microRNA set: MRPS27
